Organism: Homo sapiens
Source: miEAA, GO Annotations indirect mature

microRNAs (16):
- hsa-let-7b-5p
- hsa-miR-1236-5p
- hsa-miR-2114-5p
- hsa-miR-3160-3p
- hsa-miR-4300
- hsa-miR-4537
- hsa-miR-4765
- hsa-miR-544a
- hsa-miR-5588-3p
- hsa-miR-5591-5p
- hsa-miR-6090
- hsa-miR-6726-5p
- hsa-miR-6827-5p
- hsa-miR-8077
- hsa-miR-920
- hsa-miR-98-5p

microRNA set: glial limiting end-foot (GO:0097451)
